# autosomal recessive congenital ichthyosis 9

Organism: Danio rerio
Source: Alliance of Genome Resources disease annotations
Evidence codes: IEA electronic annotation

An autosomal recessive congenital ichthyosis characterized by fine erythrodermic scales, palmoplantar hyperlinearity, thick orthohyperkeratosis, hypergranulosis, moderate acanthosis and mild alopecia that has material basis in homozygous mutation in the CERS3 gene on chromosome 15q26.

Associated genes (2):
- cers3b (ceramide synthase 3b): implicated via orthology, IEA based on CERS3 (Hsa)
- cers3a (ceramide synthase 3a): implicated via orthology, IEA based on CERS3 (Hsa)

Identifier: DOID:0060718
Synonyms: ARCI9
Parent terms: is a autosomal recessive congenital ichthyosis
